# organelle fission

Organism: Homo sapiens
Source: Harmonizome dataset GO Biological Process Annotations 2023
Set type: biological process
Association: gene-biological process associations from curated gene annotations
Measurement: association by literature curation

The creation of two or more organelles by division of one organelle. (Gene Ontology, GO_0048285)

Genes (23):
- ACOT8 (acyl-CoA thioesterase 8)
- CORO1C (coronin 1C)
- DNM1L (dynamin 1L)
- FIS1 (fission, mitochondrial 1)
- GDAP1 (ganglioside induced differentiation associated protein 1)
- MFF (mitochondrial fission factor)
- MIEF1 (mitochondrial elongation factor 1)
- MTFP1 (mitochondrial fission process 1)
- MTFR1 (mitochondrial fission regulator 1)
- MTFR1L (mitochondrial fission regulator 1 like)
- MTFR2 (mitochondrial fission regulator 2)
- MUL1 (mitochondrial E3 ubiquitin protein ligase 1)
- OPA1 (OPA1 mitochondrial dynamin like GTPase)
- PEX11A (peroxisomal biogenesis factor 11 alpha)
- PEX11B (peroxisomal biogenesis factor 11 beta)
- PEX11G (peroxisomal biogenesis factor 11 gamma)
- PEX19 (peroxisomal biogenesis factor 19)
- PRKN (parkin RBR E3 ubiquitin protein ligase)
- SEC16B (SEC16 homolog B, endoplasmic reticulum export factor)
- SLC25A46 (solute carrier family 25 member 46)
- TMCC1 (transmembrane and coiled-coil domain family 1)
- UCP2 (uncoupling protein 2)
- WASHC5 (WASH complex subunit 5)

Link: http://amigo.geneontology.org/amigo/term/GO_0048285
